INOSITOL
Homo sapiens, Harmonizome dataset DGIdb Drug Targets 2026

Any cyclohexane-1,2,3,4,5,6-hexol. (Chemical Entities of Biological Interest Ontology, CHEBI_24848)

Link: https://dgidb.org/results?searchType=drug&searchTerms=INOSITOL
Set type: drug
Association: protein-drug associations by data aggregation and curation
Measurement: association by data aggregation

Genes (15):
- IRS1 (insulin receptor substrate 1)
- CD5 (CD5 molecule)
- TEC (tec protein tyrosine kinase)
- CCN2 (cellular communication network factor 2)
- NTF3 (neurotrophin 3)
- NT5E (5'-nucleotidase ecto)
- CCKBR (cholecystokinin B receptor)
- LPL (lipoprotein lipase)
- PLG (plasminogen)
- GRM1 (glutamate metabotropic receptor 1)
- APP (amyloid beta precursor protein)
- TGFB1 (transforming growth factor beta 1)
- BDNF (brain derived neurotrophic factor)
- NRAS (NRAS proto-oncogene, GTPase)
- TP53 (tumor protein p53)
